HP_CYSTOID_MACULAR_EDEMA
Homo sapiens, MSigDB 2026.2.Hs, Human Phenotype Ontology

Cystoid macular edema. Cystoid thickening of the retina that takes place due to accumulation of extracellular fluid in the macula as a nonspecific response to blood-retinal barrier breakdown. Histological studies show that radially orientated cystoid spaces consisting of ophthalmoscopically clear fluid are often clinically detectable in the macula area. [HPO_CONTRIBUTOR:DDD_ncarter, PMID:19668445]

Exact source: HP:0011505

Members (105):
- POMGNT1 (protein O-linked mannose N-acetylglucosaminyltransferase 1 (beta 1,2-))
- PDE6B (phosphodiesterase 6B)
- GUCA1B (guanylate cyclase activator 1B)
- SAXO6 (stabilizer of axonemal microtubules 6)
- IMPG1 (interphotoreceptor matrix proteoglycan 1)
- MAK (male germ cell associated kinase)
- RLBP1 (retinaldehyde binding protein 1)
- ARL3 (ARF like GTPase 3)
- MERTK (MER proto-oncogene, tyrosine kinase)
- TULP1 (TUB like protein 1)
- ROM1 (retinal outer segment membrane protein 1)
- RP2 (RP2 activator of ARL3 GTPase)
- CA4 (carbonic anhydrase 4)
- TOPORS (TOP1 binding arginine/serine rich protein, E3 ubiquitin ligase)
- ZNF408 (zinc finger protein 408)
- CRX (cone-rod homeobox)
- PRCD (photoreceptor disc component)
- HLA-A (major histocompatibility complex, class I, A)
- AGBL5 (AGBL carboxypeptidase 5)
- HKDC1 (hexokinase domain containing 1)
- LRAT (lecithin retinol acyltransferase)
- KIAA1549 (KIAA1549)
- FSD1L (fibronectin type III and SPRY domain containing 1 like)
- SCAPER (S-phase cyclin A associated protein in the ER)
- HGSNAT (heparan-alpha-glucosaminide N-acetyltransferase)
- NEK2 (NIMA related kinase 2)
- BBS1 (Bardet-Biedl syndrome 1)
- CFAP20 (cilia and flagella associated protein 20)
- TUB (TUB bipartite transcription factor)
- RP9 (RP9 pre-mRNA splicing factor)
- REEP6 (receptor accessory protein 6)
- IFT88 (intraflagellar transport 88)
- ARHGEF18 (Rho/Rac guanine nucleotide exchange factor 18)
- IMPDH1 (inosine monophosphate dehydrogenase 1)
- FAM161A (FAM161 centrosomal protein A)
- TMEM216 (transmembrane protein 216)
- SEMA4A (semaphorin 4A)
- RBP3 (retinol binding protein 3)
- PROM1 (prominin 1)
- PRPF3 (pre-mRNA processing factor 3)
- COQ8B (coenzyme Q8B)
- IFT43 (intraflagellar transport 43)
- FDXR (ferredoxin reductase)
- NR2E3 (nuclear receptor subfamily 2 group E member 3)
- PRPH2 (peripherin 2)
- DHDDS (dehydrodolichyl diphosphate synthase subunit)
- EYS (EGF-like photoreceptor maintenance factor)
- CNGB1 (cyclic nucleotide gated channel subunit beta 1)
- RP1 (RP1 axonemal microtubule associated)
- IFT172 (intraflagellar transport 172)
- DHX38 (DEAH-box helicase 38)
- NOD2 (nucleotide binding oligomerization domain containing 2)
- ABCA4 (ATP binding cassette subfamily A member 4)
- PDE6A (phosphodiesterase 6A)
- RDH5 (retinol dehydrogenase 5)
- RHO (rhodopsin)
- PRPF6 (pre-mRNA processing factor 6)
- NRL (neural retina leucine zipper)
- RP1L1 (RP1 like 1)
- RNU6-9 (RNA, U6 small nuclear 9)
- RPE65 (retinoid isomerohydrolase RPE65)
- PRPF8 (pre-mRNA processing factor 8)
- BEST1 (bestrophin 1)
- RPGR (retinitis pigmentosa GTPase regulator)
- CLN3 (CLN3 lysosomal/endosomal transmembrane protein, battenin)
- PRPF4 (pre-mRNA splicing tri-snRNP complex factor PRPF4)
- SAG (S-antigen visual arrestin)
- RNU4-2 (RNA, U4 small nuclear 2)
- IFT140 (intraflagellar transport 140)
- CNGA1 (cyclic nucleotide gated channel subunit alpha 1)
- PDE6G (phosphodiesterase 6G)
- SPATA7 (spermatogenesis associated 7)
- CLRN1 (clarin 1)
- CERKL (CERK like autophagy regulator)
- IDH3A (isocitrate dehydrogenase (NAD(+)) 3 catalytic subunit alpha)
- BBS2 (Bardet-Biedl syndrome 2)
- RPGRIP1 (RPGR interacting protein 1)
- FSCN2 (fascin actin-bundling protein 2, retinal)
- AHR (aryl hydrocarbon receptor)
- OFD1 (OFD1 centriole and centriolar satellite protein)
- RNU6-2 (RNA, U6 small nuclear 2)
- PCARE (photoreceptor cilium actin regulator)
- KIZ (kizuna centrosomal protein)
- USH2A (usherin)
- RGR (retinal G protein coupled receptor)
- SLC7A14 (solute carrier family 7 member 14)
- KLHL7 (kelch like family member 7)
- RNU6-1 (RNA, U6 small nuclear 1)
- CRB1 (crumbs cell polarity complex component 1)
- RNU6-8 (RNA, U6 small nuclear 8)
- PRPF31 (pre-mRNA processing factor 31)
- ZNF513 (zinc finger protein 513)
- CYP4V2 (cytochrome P450 family 4 subfamily V member 2)
- IMPG2 (interphotoreceptor matrix proteoglycan 2)
- IDH3B (isocitrate dehydrogenase (NAD(+)) 3 non-catalytic subunit beta)
- CDHR1 (cadherin related family member 1)
- CC2D2A (coiled-coil and C2 domain containing 2A)
- MFRP (membrane frizzled-related protein)
- ARL2BP (ARF like GTPase 2 binding protein)
- CFAP418 (cilia and flagella associated protein 418)
- AHI1 (Abelson helper integration site 1)
- RDH12 (retinol dehydrogenase 12)
- ARL6 (ARF like GTPase 6)
- SNRNP200 (small nuclear ribonucleoprotein U5 subunit 200)
- TTC8 (tetratricopeptide repeat domain 8)
